Organism: Homo sapiens
Source: Harmonizome dataset GO Molecular Function Annotations 2025
Set type: molecular function
Association: gene-molecular function associations from curated gene annotations
Measurement: association by literature curation

Genes (11):
KCNK10 KCNK2 KCNK4 NALF1 NALF2 PIEZO1 PIEZO2 TMEM150C TMEM63B TMEM87A TRPV4

Gene list: mechanosensitive monoatomic cation channel activity
Link: http://amigo.geneontology.org/amigo/term/GO:0140135
